Gene list: PMC2637758__F5
Species: Homo sapiens
Database: Harmonizome dataset PFOCR Pathway Figure Associations 2023
Description: Pathways and networks associated with HSPA9, PHB, and ABCB6 (Pathway Figure Optical Character Recognition, )
Study: PMC2637758
Link: https://pfocr.wikipathways.org/figures/PMC2637758__F5.html
Set type: pathway

Genes (13):
- RB1 (RB transcriptional corepressor 1)
- SMARCA4 (SWI/SNF related BAF chromatin remodeling complex subunit ATPase 4)
- PHB1 (prohibitin 1)
- E2F1 (E2F transcription factor 1)
- ENTPD2 (ectonucleoside triphosphate diphosphohydrolase 2)
- TGFB1 (transforming growth factor beta 1)
- VDAC1 (voltage dependent anion channel 1)
- IL6 (interleukin 6)
- STAT3 (signal transducer and activator of transcription 3)
- HDAC1 (histone deacetylase 1)
- SMARCA2 (SWI/SNF related BAF chromatin remodeling complex subunit ATPase 2)
- KLK3 (kallikrein related peptidase 3)
- TP53 (tumor protein p53)
